Disease: Mitochondrial Encephalopathy
Species: Rattus norvegicus
Database: Rat Genome Database disease ontology annotations
Identifier: DOID:9007385
Parent terms: is a mitochondrial encephalomyopathy
Evidence codes: ISO sequence orthology

Genes annotated directly (6):
- Echs1 (enoyl-CoA hydratase, short chain 1): ISO from ClinVar PMID:25741868
- Foxred1 (FAD-dependent oxidoreductase domain containing 1): ISO from ClinVar PMID:25741868
- mt-Nd3 (NADH dehydrogenase 3, mitochondrial): ISO PMID:14705112
- Ndufs1 (NADH:ubiquinone oxidoreductase core subunit S1): ISO from ClinVar PMID:22499341
- Th (tyrosine hydroxylase): ISO from ClinVar PMID:25741868
- Timm50 (translocase of inner mitochondrial membrane 50): ISO from ClinVar PMID:25741868
